Organism: Mus musculus
Source: MSigDB 2026.2.Mm, Mammalian Phenotype Ontology

Members (13):
Cx3cr1, Tmem138, Agtpbp1, Cct2, Enkd1, Arl2bp, Cep78, Hsp90aa1, Spata7, Ttll3, Sdccag8, Pcare, Fam161a

Gene set: MP_ABNORMAL_PHOTORECEPTOR_CONNECTING_CILIUM_MORPHOLOGY
any structural anomaly of the nonmotile primary cilium that has a 9+0 microtubule array and forms the portion of the axoneme traversing the boundary between the retinal photoreceptor inner and outer segments
Exact source: MP:0014059
